Gene list: melanotic neuroectodermal tumor
Species: Homo sapiens
Database: Harmonizome dataset DISEASES Text-mining Gene-Disease Association Evidence Scores
Set type: disease
Association: gene-disease associations from automated text-mining of biomedical literature
Measurement: association by text-mining

Genes (22):
- ENO2 (enolase 2)
- APBA3 (amyloid beta precursor protein binding family A member 3)
- SYP (synaptophysin)
- MELTF (melanotransferrin)
- MARCHF7 (membrane associated ring-CH-type finger 7)
- MNT (MAX network transcriptional repressor)
- KITLG (KIT ligand)
- B3GAT1 (beta-1,3-glucuronyltransferase 1)
- AMELY (amelogenin Y-linked)
- AMELX (amelogenin X-linked)
- AFP (alpha fetoprotein)
- EDN3 (endothelin 3)
- CD99 (CD99 molecule (Xg blood group))
- CHGA (chromogranin A)
- AGO2 (argonaute RISC catalytic component 2)
- MYOG (myogenin)
- DBH (dopamine beta-hydroxylase)
- VIM (vimentin)
- GFAP (glial fibrillary acidic protein)
- MYCN (MYCN proto-oncogene, bHLH transcription factor)
- MDM2 (MDM2 proto-oncogene)
- KRT7 (keratin 7)
